Organism: Homo sapiens
Source: Enrichr library lncHUB lncRNA Co-Expression
Set type: genes whose expression correlates most with the named gene across public RNA-seq samples
Resource: https://amp.pharm.mssm.edu/lnchub/

Genes (100):
- ORC1 (origin recognition complex subunit 1)
- CCNF (cyclin F)
- KIF18A (kinesin family member 18A)
- RUMY2 (RUMY family member 2)
- TICRR (TOPBP1 interacting checkpoint and replication regulator)
- CENPI (centromere protein I)
- GINS1 (GINS complex subunit 1)
- KIF14 (kinesin family member 14)
- WDR76 (WD repeat domain 76)
- CHAF1A (chromatin assembly factor 1 subunit A)
- TTK (TTK protein kinase)
- POLQ (DNA polymerase theta)
- MCM8 (minichromosome maintenance 8 homologous recombination repair factor)
- HJURP (Holliday junction recognition protein)
- TPX2 (TPX2 microtubule nucleation factor)
- BUB1B (BUB1 mitotic checkpoint serine/threonine kinase B)
- DTL (denticleless E3 ubiquitin protein ligase adapter)
- MCM6 (minichromosome maintenance complex component 6)
- ZWINT (ZW10 interacting kinetochore protein)
- POLE (DNA polymerase epsilon, catalytic subunit)
- CKAP2L (cytoskeleton associated protein 2L)
- KIF20A (kinesin family member 20A)
- KIF2C (kinesin family member 2C)
- POLA2 (DNA polymerase alpha 2, accessory subunit)
- FOXM1 (forkhead box M1)
- HASPIN (histone H3 associated protein kinase)
- MKI67 (marker of proliferation Ki-67)
- NCAPG (non-SMC condensin I complex subunit G)
- SMC4 (structural maintenance of chromosomes 4)
- CCNA2 (cyclin A2)
- CLSPN (claspin)
- CCNB2 (cyclin B2)
- TIMELESS (timeless circadian regulator)
- PLK1 (polo like kinase 1)
- ESCO2 (establishment of sister chromatid cohesion N-acetyltransferase 2)
- CDT1 (chromatin licensing and DNA replication factor 1)
- E2F7 (E2F transcription factor 7)
- ASPM (assembly factor for spindle microtubules)
- E2F8 (E2F transcription factor 8)
- KIF15 (kinesin family member 15)
- E2F1 (E2F transcription factor 1)
- RAD54L (RAD54 like)
- KIF11 (kinesin family member 11)
- KIF18B (kinesin family member 18B)
- ARHGAP11A (Rho GTPase activating protein 11A)
- BUB1 (BUB1 mitotic checkpoint serine/threonine kinase)
- GTSE1 (G2 and S-phase expressed 1)
- HCFC1 (host cell factor C1)
- KNTC1 (kinetochore associated 1)
- NCAPG2 (non-SMC condensin II complex subunit G2)
- STIL (STIL centriolar assembly protein)
- PARPBP (PARP1 binding protein)
- HMMR (hyaluronan mediated motility receptor)
- SKA3 (spindle and kinetochore associated complex subunit 3)
- FANCI (FA complementation group I)
- PLK4 (polo like kinase 4)
- PCNA (proliferating cell nuclear antigen)
- PRC1 (protein regulator of cytokinesis 1)
- CDCA5 (cell division cycle associated 5)
- ESPL1 (extra spindle pole bodies like 1, separase)
- DEPDC1 (DEP domain containing 1)
- INCENP (inner centromere protein)
- SPC25 (SPC25 component of NDC80 kinetochore complex)
- POLE2 (DNA polymerase epsilon 2, accessory subunit)
- BRCA1 (BRCA1 DNA repair associated)
- SGO1 (shugoshin 1)
- ZNF367 (zinc finger protein 367)
- KIF20B (kinesin family member 20B)
- CDC25C (cell division cycle 25C)
- MFSD11 (major facilitator superfamily domain containing 11)
- OIP5 (Opa interacting protein 5)
- TROAP (trophinin associated protein)
- CENPA (centromere protein A)
- KNL1 (kinetochore scaffold 1)
- CENPK (centromere protein K)
- PCLAF (PCNA clamp associated factor)
- BRIP1 (BRCA1 interacting DNA helicase 1)
- RUMY1 (regulator of UNG2 and MKLN1 interacting yippee protein 1)
- RRM2 (ribonucleotide reductase regulatory subunit M2)
- RACGAP1 (Rac GTPase activating protein 1)
- NUSAP1 (nucleolar and spindle associated protein 1)
- PRIM1 (DNA primase subunit 1)
- RUMY4 (RUMY family member 4)
- MCM5 (minichromosome maintenance complex component 5)
- KIF23 (kinesin family member 23)
- EZH2 (enhancer of zeste 2 polycomb repressive complex 2 subunit)
- DLGAP5 (DLG associated protein 5)
- FBXO5 (F-box protein 5)
- PTBP1 (polypyrimidine tract binding protein 1)
- CDCA3 (cell division cycle associated 3)
- EXO1 (exonuclease 1)
- RBM14 (RNA binding motif protein 14)
- NCAPD2 (non-SMC condensin I complex subunit D2)
- DNA2 (DNA replication helicase/nuclease 2)
- NCAPH (non-SMC condensin I complex subunit H)
- MCM2 (minichromosome maintenance complex component 2)
- KIF4A (kinesin family member 4A)
- SKA1 (spindle and kinetochore associated complex subunit 1)
- LMNB1 (lamin B1)
- ASF1B (anti-silencing function 1B histone chaperone)

Gene set: TMPO-AS1
